# Early-onset severe Hermansky-Pudlak syndrome with hearing loss, due to AP3D1 deficiency

Organism: Homo sapiens
Source: Orphanet rare diseases and associated genes

Associated genes (1):
- AP3D1 (adaptor related protein complex 3 subunit delta 1): disease-causing germline mutation(s), PMID:36445457

Identifier: ORPHA:664511
Parent terms: is a Hermansky-Pudlak syndrome due to AP-3 deficiency; is a Rare syndromic intellectual disability without multiple congenital anomalies/dysmorphic syndrome
